GO term: ribonuclease P complex
Species: Candida dubliniensis CD36
Database: Gene Ontology annotations
Description: A ribonucleoprotein complex that catalyzes cleavage of the leader sequence of precursor tRNAs (pre-tRNAs), generating the mature 5' end of tRNAs.
Identifier: GO:0030677
Synonyms: RNase P complex
Parent terms: is a endoribonuclease complex; is a ribonucleoprotein complex
Child terms with annotated genes: multimeric ribonuclease P complex (1)
Aspect: cellular component
Evidence codes: IEA electronic annotation

Genes annotated directly (2):
- CD36_82830 (RNA-binding protein): part of, IEA
- CD36_28330 (ribonuclease P/MRP protein subunit): part of, IEA

Further genes annotated to more specific terms (1):
CD36_11670
